Organism: Homo sapiens
Source: Enrichr library lncHUB lncRNA Co-Expression
Set type: genes whose expression correlates most with the named gene across public RNA-seq samples
Resource: https://amp.pharm.mssm.edu/lnchub/

Genes (100):
KLHDC9, C10orf143, INO80B-WBP1, DYNC2LI1, TMEM205, SPAG7, AUH, ALKBH7, HSD17B8, ECHDC2, ZNF19, TMEM256, FBXL9P, POLL, ACBD4, CRYL1, EIF4EBP3, ACAD10, MED11, FAAH, SCRN2, TMEM42, CCDC159, FAM149A, SLC37A4,
TMEM139, CTDSP1, PIGV, TEX264, GATD3B, FMC1, HEXIM2, GATD3, COQ4, ABHD14A, DHRS12, CNPPD1, DNAJC30, ENKD1, ECI1, SLC5A2, NDUFAF3, TRAPPC4, CDK10, MIEF2, PEX11G, SIRT3, COA3, SMDT1, ZNF837,
EPHX2, NDUFA2, LIAT1, C11orf52, IMMP2L, CCDC198, SLC2A11, ZMYND12, C11orf71, HINT2, GGTLC2, GPRC5C, MACROD1, CCDC28A, LYRM9, RAB17, WBP1, ABHD14B, TRPT1, YBEY, PDK2, PIGP, HMGCL, OCEL1, GGT1,
PTGR2, FBXW4, ENDOV, DNAJC4, ACADL, CFAP68, MTFR1L, CYB5D2, MRPL40, TCEA3, CNDP2, FHIT, HPN, STK16, TCTA, NSMCE1, GHDC, THNSL2, TRAPPC6A, TMEM219, CLYBL, ATP5IF1, SURF1, LRRC75B, HSPB2-C11orf52

Set: ZBTB44-DT
